Organism: Mus musculus
Source: miEAA, GO Annotations indirect mature

microRNAs (20):
mmu-let-7b-5p, mmu-miR-1187, mmu-miR-1198-5p, mmu-miR-129-5p, mmu-miR-147-3p, mmu-miR-210-3p, mmu-miR-297a-5p, mmu-miR-297b-5p, mmu-miR-297c-5p, mmu-miR-466a-5p, mmu-miR-466d-5p, mmu-miR-466e-5p, mmu-miR-466i-5p, mmu-miR-466k, mmu-miR-466l-5p, mmu-miR-466p-5p, mmu-miR-511-3p, mmu-miR-669n, mmu-miR-692, mmu-miR-698-3p

microRNA set: prostaglandin transmembrane transporter activity (GO:0015132)
